Gene set: DNM1
Species: Homo sapiens
Database: Harmonizome dataset MSigDB Cancer Gene Co-expression Modules
Description: dynamin 1. This gene encodes a member of the dynamin subfamily of GTP-binding proteins. The encoded protein possesses unique mechanochemical properties used to tubulate and sever membranes, and is involved in clathrin-mediated endocytosis and other vesicular trafficking processes. Actin and other cytoskeletal proteins act as binding partners for the encoded protein, which can also self-assemble leading to stimulation of GTPase activity. More than sixty highly conserved copies of the 3' region of this gene are found elsewhere in the genome, particularly on chromosomes Y and 15. Alternatively spliced transcript variants encoding different isoforms have been described. [provided by RefSeq, Jul 2008] (NCBI Entrez Gene Database, 1759)
Link: http://www.broadinstitute.org/gsea/msigdb/cards/GNF2_DNM1
Set type: co-expressed gene
Association: gene-gene associations by co-expression of genes across collections of microarray samples
Measurement: gene expression by microarray or RNA-seq

Genes (73):
AMPH, ARHGEF9, ARNT2, ATP2B2, ATP6V1G2, BSN, CA11, CAMK2A, CAMK2B, CAMK2N1, CAMTA1, CHN1, CLIP3, CORO2B, CTNND2, DIRAS2, DNM1, EHD3, EPB41L1, FAIM2, FXYD7, GABBR2, GABRA1, GAP43, GDI1,
GNG3, KCNQ2, KIF5C, MAP1A, MAPT, NAP1L2, NAP1L3, NDRG4, NMNAT2, NPTXR, NRN1, NUAK1, OLFM1, PGBD5, PHYHIP, PNMA2, PREPL, PSD3, RAB3A, RAB6B, RALYL, RBFOX1, RCAN2, RGS7, RPH3A,
RUNDC3A, SH3GL2, SLC12A5, SLC17A7, SLC1A3, SLC22A17, SNAP25, SNAP91, SNCB, STXBP1, SULT4A1, SV2A, SV2B, SYN1, SYT1, SYT11, TAGLN3, TSPAN7, TYRO3, VAMP2, VSNL1, YWHAH, ZNF365
